Organism: Bos taurus
Source: Gene Ontology annotations
Aspect: molecular function
Evidence codes: IEA electronic annotation

Genes annotated directly (3):
- ADH5 (alcohol dehydrogenase 5 (class III), chi polypeptide): enables, IEA
- ALDH3A2: enables, IEA
- ALDH3B1: enables, IEA

GO term: long-chain fatty aldehyde dehydrogenase (NAD+) activity
Catalysis of the reaction: a long-chain fatty aldehyde + H2O + NAD+ = a long-chain fatty acid + 2 H+ + NADH.
Identifier: GO:0050061
Synonyms: long-chain-aldehyde dehydrogenase activity
Parent terms: is a fatty aldehyde dehydrogenase (NAD+) activity
